GO term: mitotic recombination-dependent replication fork processing
Species: Danio rerio
Database: Gene Ontology annotations
Description: Replication fork processing that includes recombination between DNA near the arrested fork and homologous sequences. Proteins involved in homologous recombination are required for replication restart.
Identifier: GO:1990426
Synonyms: homologous recombination-dependent replication fork processing; mitotic recombination involved in collapsed replication fork processing; mitotic recombination involved in recovery from replication fork arrest; mitotic recombination involved in recovery from replication fork stalling
Parent terms: is a replication fork processing; is a mitotic DNA replication maintenance of fidelity
Aspect: biological process
Evidence codes: IEA electronic annotation

Genes annotated directly (1):
- rad51 (RAD51 recombinase): involved in, IEA
